Organism: Homo sapiens
Source: Probes & Drugs

Targets (4):
- OPRM1 (opioid receptor mu 1): cellular pActivity 7.19
- OPRK1 (opioid receptor kappa 1): cellular pActivity 7.35
- OPRD1 (opioid receptor delta 1): cellular pActivity 5.68
- OPRL1 (opioid related nociceptin receptor 1): cellular pActivity 8.82

Compound: PD091215
